African swine fever virus OURT 88/3: curated Gene Ontology annotations
Source: UniProt-GOA
Evidence codes: ISS sequence or structural similarity

host cell Golgi membrane (cellular component, GO:0044178)
- I329L (Transmembrane protein I329L): located in, ISS

host cell endoplasmic reticulum membrane (cellular component, GO:0044167)
- I329L: located in, ISS

host cell endoplasmic reticulum-Golgi intermediate compartment (cellular component, GO:0044172)
- MGF 110-4L (Protein MGF 110-4L): located in, ISS

membrane (cellular component, GO:0016020)
- MGF 110-1L (Protein MGF 110-1L): located in, ISS
